Relations of Homo sapiens WFDC6 in curated interaction databases, through Pathway Commons

WFDC6 interacts with DNAJB9 (BioGRID) [PMID 33961781]; HSPA5 (BioGRID) [PMID 33961781]; INHBE (BioGRID) [PMID 33961781]; KRT31 (IntAct/BioGRID) [PMID 32296183]; MAP7D1 (BioGRID) [PMID 33961781]; MEOX2 (BioGRID) [PMID 32296183]; POMGNT2 (BioGRID) [PMID 33961781]; TIMP3 (BioGRID) [PMID 33961781]; TMEM67 (BioGRID) [PMID 33961781]; TXNDC16 (BioGRID) [PMID 33961781].